Term: hypersensitivity reaction disease
Species: Homo sapiens
Database: DISEASES (Jensen lab), knowledge channel; confidence from 1 to 5
Description: An immune system disease that has material basis in abnormal immune responses.
Identifier: DOID:0060056
Parent terms: is a immune system disease
Child terms with annotated genes: hypersensitivity reaction type IV disease (12)

Genes annotated directly (2):
- SAA1 (serum amyloid A1): confidence 3, AmyCo
- SAA2 (serum amyloid A2): confidence 3, AmyCo

Genes annotated directly: confidence 5, MedlinePlus (9):
- CASP10 (caspase 10)
- NRAS (NRAS proto-oncogene, GTPase)
- FASLG (Fas ligand)
- FAS (Fas cell surface death receptor)
- MAGT1 (magnesium transporter 1)
- CTLA4 (cytotoxic T-lymphocyte associated protein 4)
- STAT3 (signal transducer and activator of transcription 3)
- KRAS (KRas proto-oncogene, GTPase)
- PIK3CD (phosphatidylinositol-4,5-bisphosphate 3-kinase catalytic subunit delta)

Further genes annotated to more specific terms (1):
- NOD2 (nucleotide binding oligomerization domain containing 2)
